Gene list: kaempferol
Species: Homo sapiens
Database: Harmonizome dataset CTD Gene-Chemical Interactions
Description: A flavonol that has formula C15H10O6. (Chemical Entities of Biological Interest Ontology, CHEBI_28499)
Link: http://ctdbase.org/detail.go?type=chem&acc=C006552
Set type: chemical
Association: gene-chemical associations by manual literature curation
Measurement: association by literature curation

Genes (87):
- NFKBIA (NFKB inhibitor alpha)
- CAT (catalase)
- ABCC1 (ATP binding cassette subfamily C member 1 (ABCC1 blood group))
- ARNT (aryl hydrocarbon receptor nuclear translocator)
- CSF2 (colony stimulating factor 2)
- NR1I2 (nuclear receptor subfamily 1 group I member 2)
- ESR2 (estrogen receptor 2)
- UGT1A10 (UDP glucuronosyltransferase family 1 member A10)
- CYCS (cytochrome c, somatic)
- JUN (Jun proto-oncogene, AP-1 transcription factor subunit)
- BAX (BCL2 associated X, apoptosis regulator)
- KMT2A (lysine methyltransferase 2A)
- GSTP1 (glutathione S-transferase pi 1)
- ESR1 (estrogen receptor 1)
- TNF (tumor necrosis factor)
- CASP9 (caspase 9)
- MET (MET proto-oncogene, receptor tyrosine kinase)
- DIO2 (iodothyronine deiodinase 2)
- IL1B (interleukin 1 beta)
- NOS2 (nitric oxide synthase 2)
- NCOA3 (nuclear receptor coactivator 3)
- STAT1 (signal transducer and activator of transcription 1)
- AKT1 (AKT serine/threonine kinase 1)
- PPARG (peroxisome proliferator activated receptor gamma)
- CDKN1A (cyclin dependent kinase inhibitor 1A)
- HBB (hemoglobin subunit beta)
- HGF (hepatocyte growth factor)
- MAPK3 (mitogen-activated protein kinase 3)
- SLC2A1 (solute carrier family 2 member 1)
- MAPK1 (mitogen-activated protein kinase 1)
- NQO1 (NAD(P)H quinone dehydrogenase 1)
- CHEK2 (checkpoint kinase 2)
- CASP3 (caspase 3)
- BMP2 (bone morphogenetic protein 2)
- TP63 (tumor protein p63)
- AFP (alpha fetoprotein)
- AIP (AHR interacting HSP90 co-chaperone)
- UGT1A8 (UDP glucuronosyltransferase family 1 member A8)
- CD44 (CD44 molecule (IN blood group))
- FOS (Fos proto-oncogene, AP-1 transcription factor subunit)
- TNFSF11 (TNF superfamily member 11)
- GADD45B (growth arrest and DNA damage inducible beta)
- UGT1A7 (UDP glucuronosyltransferase family 1 member A7)
- CYP3A4 (cytochrome P450 family 3 subfamily A member 4)
- TP53I3 (tumor protein p53 inducible protein 3)
- CHUK (component of inhibitor of nuclear factor kappa B kinase complex)
- UGT1A1 (UDP glucuronosyltransferase family 1 member A1)
- PARP1 (poly(ADP-ribose) polymerase 1)
- ATM (ATM serine/threonine kinase)
- CFTR (CF transmembrane conductance regulator)
- IL6 (interleukin 6)
- CCNB1 (cyclin B1)
- TP53 (tumor protein p53)
- BCL2 (BCL2 apoptosis regulator)
- CCL2 (C-C motif chemokine ligand 2)
- TGFA (transforming growth factor alpha)
- POU5F1 (POU class 5 homeobox 1)
- SLC16A1 (solute carrier family 16 member 1)
- HMOX1 (heme oxygenase 1)
- SOD2 (superoxide dismutase 2)
- SOD1 (superoxide dismutase 1)
- ABCB1 (ATP binding cassette subfamily B member 1)
- CYP1A2 (cytochrome P450 family 1 subfamily A member 2)
- RELA (RELA proto-oncogene, NF-kB subunit)
- APP (amyloid beta precursor protein)
- SFN (stratifin)
- B3GALT5 (beta-1,3-galactosyltransferase 5)
- CRP (C-reactive protein)
- AHR (aryl hydrocarbon receptor)
- CDK1 (cyclin dependent kinase 1)
- UGT1A3 (UDP glucuronosyltransferase family 1 member A3)
- CYP1B1 (cytochrome P450 family 1 subfamily B member 1)
- TP73 (tumor protein p73)
- SPP1 (secreted phosphoprotein 1)
- NR1I3 (nuclear receptor subfamily 1 group I member 3)
- BBC3 (BCL2 binding component 3)
- H2AX (H2A.X variant histone)
- PGR (progesterone receptor)
- ICAM1 (intercellular adhesion molecule 1)
- BCL2L1 (BCL2 like 1)
- PTGS2 (prostaglandin-endoperoxide synthase 2)
- CYP2C9 (cytochrome P450 family 2 subfamily C member 9)
- UGT1A9 (UDP glucuronosyltransferase family 1 member A9)
- CHEK1 (checkpoint kinase 1)
- ALOX12 (arachidonate 12-lipoxygenase, 12S type)
- CCKAR (cholecystokinin A receptor)
- CYP1A1 (cytochrome P450 family 1 subfamily A member 1)
